Organism: Bos taurus
Source: Gene Ontology annotations
Aspect: biological process
Evidence codes: IEA electronic annotation

Genes annotated directly (2):
- DCK (deoxycytidine kinase): involved in, IEA
- TK2 (thymidine kinase 2): involved in, IEA

Further genes annotated to more specific terms (8):
A0ABI0NL44, A0ABI0P0L4, DGUOK, DUT, RRM1, SHMT1, TK1, TYMS

GO term: deoxyribonucleoside monophosphate biosynthetic process
The chemical reactions and pathways resulting in the formation of a deoxyribonucleoside monophosphate, a compound consisting of a nucleobase linked to a deoxyribose sugar esterified with phosphate on the sugar.
Identifier: GO:0009157
Synonyms: deoxyribonucleoside monophosphate anabolism; deoxyribonucleoside monophosphate biosynthesis; deoxyribonucleoside monophosphate formation; deoxyribonucleoside monophosphate synthesis
Parent terms: is a nucleoside monophosphate biosynthetic process
Child terms with annotated genes: purine deoxyribonucleoside monophosphate biosynthetic process (2); pyrimidine deoxyribonucleoside monophosphate biosynthetic process (7)
